Transcription factor: HSF2 (heat shock transcription factor 2)
Species: Homo sapiens
Database: TransmiR v3, ChIP-seq

Level 1: binding at a predicted promoter (21):
hsa-mir-10396a, hsa-mir-1205, hsa-mir-1206, hsa-mir-1207, hsa-mir-12136, hsa-mir-1292, hsa-mir-3648-2, hsa-mir-4258, hsa-mir-4470, hsa-mir-4669, hsa-mir-4749, hsa-mir-4793, hsa-mir-5093, hsa-mir-5188, hsa-mir-548u, hsa-mir-601, hsa-mir-612, hsa-mir-663a, hsa-mir-7-3, hsa-mir-7150, hsa-mir-7973-2

Level 2: binding at a promoter supported by high-throughput data (12):
hsa-mir-4485, hsa-mir-1276, hsa-mir-3132, hsa-mir-6862-2, hsa-mir-1204, hsa-mir-3142, hsa-mir-4461, hsa-mir-146a, hsa-mir-3153, hsa-mir-6889, hsa-mir-1248, hsa-mir-6843
